Organism: Xenopus laevis
Source: Gene Ontology annotations
Aspect: molecular function
Evidence codes: IEA electronic annotation

Genes annotated directly: enables, IEA (11):
- cntfr.L
- ebi3.S (Epstein-Barr virus induced 3 S homeolog)
- il11ra.L
- il5ra.L
- il5ra.S
- il6r.L
- il6r.S
- il6st.L
- il6st.S
- osmr.S
- prlr.L

Further genes annotated to more specific terms (24):
- ccr3.L
- cxcr4.L
- xcr1.L
- il18r1.L
- il1r1.S
- il18rap.L
- il1rap.S
- il17re.S
- il17ra.S
- epor.L
- ccr2.L
- il17re.L
- il1rap.L
- ccr7.L
- il1r2.L
- ccr7.S
- cxcr1.S
- immp2l.L (inner mitochondrial membrane peptidase subunit 2 L homeolog)
- cxcr1.L
- cxcr4.S
- gpr35.S
- il17rc.L
- gpr35.L
- ackr4.L

GO term: cytokine receptor activity
Combining with a cytokine and transmitting the signal from one side of the membrane to the other to initiate a change in cell activity.
Identifier: GO:0004896
Parent terms: is a transmembrane signaling receptor activity; is a immune receptor activity
Child terms with annotated genes: erythropoietin receptor activity (1); interleukin-1 receptor activity (6); chemokine receptor activity (13); interleukin-17 receptor activity (4)
